Gene list: Bone marrow_CT2_plasma cell
Species: Homo sapiens
Database: Harmonizome dataset HuBMAP ASCT+B Annotations
Link: http://purl.obolibrary.org/obo/CL_0000786
Set type: cell type
Association: gene-cell type associations from curated genetic association studies
Measurement: association by various assays and literature curation

Genes (8):
CD19, CD24, CR2, DERL3, MZB1, SDC1, SEC11C, TNFRSF17
